Factor: INTS6 (integrator complex subunit 6)
Organism: Homo sapiens
Source: ChIP-Atlas target genes
Method: ChIP-seq peaks within 1 kb of the transcription start site, averaged over public experiments; at most 1,000 genes are listed

Genes ranked by mean peak score (1000):
UBC WDR74 PARP2 KDM4A FAF2 MYCL POLDIP3 SIRT4 PABPC4 ZFP69 NFYC WDR70 DNAJB4 CITED4 EXO5 NUDT7 H4C12 CAP1 USP15 ZNF684 POLR2J3 AARS2 TAF8 COG2 ZBTB4
POLR2A H4C15 H4C14 GBA1 DNAJC11 SKI ZMPSTE24 MFSD2A TRIT1 YBX1 ZFP69B TMEM80 DEAF1 PDE4C ARL8B P3H1 ANO10 ABHD5 SCNM1 LYSMD1 ELOVL1 TTI2 TSFM EIF2D RLF
SMAP2 FOXJ3 PXT1 KCTD20 C12orf57 CDC20 C1QTNF6 S100A12 HSP90AB1 KMT2A SRSF3 SMG5 PPT1 MCUB PPIE FES TATDN1 ST3GAL3 NDUFB9 CHKB H4C3 HYI FNTA TAF12 MARS2
SVBP FAM133B ERMAP IBA57 UBE3C INTS1 TP53RK R3HCC1 HEYL SZT2 MED8 POFUT3 CD1A ATXN7L2 GTF2A1 RPL10A GFM1 NPAS4 NDRG1 SMIM12 DNAJB1 ASH1L POLR2J H4C9 SLTM
DENND4B ZNF76 KLHL27 TM2D1 SEPHS2 NDUFS1 EEF1B2 MTCH1 BRSK2 PTK2 MTF2 MTA2 MRPS2 PIERCE1 TAF4 ZMYND12 PPCS CCDC30 LAMP1 RPS20 ABHD16A LOC101928764 H4C6 CTPS1 AMACR
PPIH ZNF143 SPIDR AGPAT2 ANPEP SMARCD2 C2CD5 GPHRA U2AF2 UBE2M PDHX APIP MAZ C14orf119 ACIN1 MAD2L1BP CHMP4A H6PD SPPL2A C6orf89 ASH2L VPS52 TARBP1 RPS18 S100A13
CHTOP TBCC H4C4 BICRAL RNFT1 MIA3 ATF6 ZSCAN30 SNX12 FAM53C CDC25C GFER MTRFR RPS27 DESI2 CDC27 CHAMP1 MDM2 DPP8 CUL7 DCPS ABTB1 ZBTB37 VASP PAIP1
MCM9 MAK16 ISCU REEP4 TPRN EIF4G3 COQ8A SPATA20 TACC1 MARK2 ZNF691 NLRX1 KIF5B NLRP3 ASAH1 HNRNPAB SNAI1 H2AC19 H2AC18 XKR9 TTC13 LACTB2 KMT5B DPP3 SNX30
ENOSF1 TMEM33 ARGLU1 CACYBP FASTKD2 H2BC21 H2AC21 H2AC20 BRIX1 TP53BP2 RIOX1 RBBP5 PMVK NUS1 ERLIN2 KCTD18 INPP5E NELFB RPS6 BMS1 SRSF7 SRSF6 NOTCH1 KHNYN IMPDH2
CBLN3 RNPEP SF3A3 RUFY1 CALM1 ZNF621 ZDHHC12 SRF SNAPC3 TMEM242 SAXO1 RRAGA GUK1 SYK NDUFAF6 SMIM8 OARD1 NFYA NDUFAF1 JTB SINHCAF RNF220 SMG6 PRPF18 RUSF1
TNIP2 CYP20A1 CRYZL2P-SEC16B ASB6 VPS28 SSBP1 SCRIB DRAP1 C11orf68 BMP8B RAB44 API5 PRRC2A ZNF687 TSNARE1 CC2D1B MTMR10 AIP SGF29 CYTH2 TMEM59 H4C1 H3C1 H2BC12 H2AC12
SNX19 SDCBP H2BC18 TOR4A TUBB4B EEF1AKMT2 TOR1AIP1 COMMD1 SLC30A6 RINT1 MRPS35 SEC14L1 PEX39 RPL12 LRSAM1 SFT2D3 CEBPA SRA1 TOMM5 SUMO3 DGAT1 NUF2 LAMTOR5 SNU13 RHPN1
PGBD2 PAXBP1 PDCD6 CYC1 RPL5 RPAP2 GLMN RBM45 PRDM10 RXRA EIF1B PPP5D1P MT2A INPP5D CALM3 SLX1B SLX1A BOLA2B BOLA2-SMG1P6 BOLA2 RNF115 POLR3C ID2 EPC1 DDX6
PACSIN2 COA6 NAGPA RAB22A MAF1 TRAF4 WDR45B RIMS3 NCBP3 H4C11 GOSR1 RPP25L SRP9 NBN DDX46 ARHGAP24 TOB2 HSPB1 PSRC1 COMMD5 DDX39B DNAJC27 TTLL12 INTS6 RFESD
GFI1 ZNF148 POFUT1 PLAGL2 SMURF2 FAM43A SDE2 POLR2C GTF3C3 NCSTN GADD45B COPA UGCG OAZ3 MRPL9 NUP133 MCCC2 GFUS CASC3 TTC17 RNF135 TRAM2 RUNX1 RPL26 ITGA4
PDSS1 H3C13 ERCC4 MYLIP ALG6 RSAD1 CTTN RGL2 KATNBL1 CYCS SBNO2 RPS8 AP2A2 XRN2 PEDS1-UBE2V1 PEDS1 ANXA11 MCL1 H4C8 SUPT3H RPL9 RBM34 LIAS ANTKMT TM9SF3
SIRT1 SIGMAR1 GABPB2 CDC73 TAF13 FAM219B DCAF8 TEFM SUCO POLR2D LOC730098 EEF1AKMT4-ECE2 EEF1AKMT4 BUB3 ALG3 STOML1 EIF4A2 COX20 ZDHHC4 TXNIP NFE2L2 ZC3H6 LYPLAL1 ARL15 SSNA1
RNF149 LOC112694756 CDC37L1 BRD2 ANKRD40 ANAPC2 ZCCHC4 SRSF2 PRICKLE4 MFSD11 FRS3 ZHX3 OIP5 NUSAP1 NIPAL2 KDM1A JRK EIF2B5 GALE SLC17A5 PSMD8 NSUN4 IFIT3 PBK KNTC1
H3-3A BTG1 ASCC2 NVL ZC3H7B UFC1 STK11IP RANGAP1 PLOD1 ZNF496 SLC30A5 RWDD3 LRCH4 FBXO24 ARK2N SUMF1 SLC35E2B MOB4 H3C2 CUL9 WASHC2C SCMH1 FAM227B DTWD1 BTBD1
ZYX ZNF250 SMIM19 SLC20A2 RSRP1 POGLUT3 LIN9 FAM131B DDX59 SLC39A7 RXRB PRDX1 MTRNR2L8 MTMR9 ZNF622 TRAF7 ATP23 CGAS YARS2 TCF4 ENTPD5 DPH7 BBOF1 PTER NUDT18
MRPS10 KCNQ4 IPO9 IER5 RC3H1 TRIP11 TOPORS TZMP1 LYPLA1 CBFA2T2 SMARCB1 COPS6 VGLL4 USP20 TOB1 TMEM185B SLC71A1 GNAI3 C9orf78 C5orf24 THEM4 PUF60 CEACAM21 ATG9A ANKZF1
NAE1 C19orf12 ZSCAN12 ZNF318 TERF2IP SLC38A2 SEMA4B RNF14 PPP3CC KARS1 INTS5 FUCA2 LATS1 CLEC11A ATE1 RELT THAP1 MRPL2 KLC4 EXOSC3 CD58 PYCR2 PTP4A3 GPHRB ZFAND2A
USP47 PROSER2 PEX2 NAPRT HYLS1 TRIM52 PIK3R3 H4C13 H3C11 BCL2L13 PCK2 NRL MAN2C1 ZCCHC3 VMA12 PRC1 POLDIP2 EXD1 DBR1 CHP1 DOK2 PPP2R5A MAT2A INTS13 FGFR1OP2
DNM1L ZNF773 TUBGCP3 PPA2 H2BC13 H2AC13 FOS ZNF212 FRA10AC1 DPYSL2 TRAF6 TIPRL RAG1 RAB11FIP1 STN1 NUP188 KANSL3 DOLK XPO4 RPL28 RP9 METTL21A GZF1 CSRNP2 ALDH3B1
POGK MTLN ELP3 ARHGAP45 ACAD9 UBXN2B STIL SRD5A3 SCYL3 NFX1 MYC RCE1 PDLIM2 GPSM3 TMEM167B STK38 RAB12 NDUFAF3 HNRNPU ENHO DALRD3 ZNF672 ZFAND3 TMCO1 KHDC4
HES6 H3C7 H2BC11 H2AC11 FASN ATAD2 AQR ANKLE2 DLX4 CD46 ZNF451 TMEM9B RBL1 NSD2 E2F4 TRIM59 TOMM22 MPHOSPH6 MELK KLHL20 GTF3C6 CITED2 TMEM216 SEPSECS HGH1
EIF1 CMTR1 CCZ1 TTC14 RASSF5 RABGGTA NRDC H3C15 H3C14 APOBEC3C NDUFB7 EIF3L COX10 ANKRD54 H2AC4 ANKRD17 RAP1B LRIF1 DR1 C3orf86P OS9 SPPL2B PLEKHM3 MKNK2 LSM7
H3-3B NDUFAB1 H1-4 WASHC2A NOTCH2NLC USP24 BLTP3A TMEM41A SIN3B SARAF OPA1 ZNF517 TANGO6 RMC1 PRKAB2 PGM2 LPCAT1 LDB1 CHD1L ZSCAN25 RHBDD1 TNFAIP8 RMDN2 PABPC1 NMNAT1
LZIC ING1 DPY30 DMAP1 CZIB USP1 SLAIN2 MED4 AGFG1 WAC SPNS1 HUS1 FBRS TNPO3 RRP15 RIPK2 R3HDM2 PPP2CB PEX3 H2AX FZD5 CTSB ADAT2 SNRPD1 RPS7
NLE1 MYO15B MSH5 GPBP1L1 CHI3L1 ZNF497 PTBP2 PPP1R8 KEAP1 XTBD1 ZC3H7A TPK1 STAT5B RNASEH1 RCBTB2 MSTO1 EDF1 DCK WASHC5 NSMCE2 H2BC4 H2AC6 FBXW5 DISC1 C8G
ZWILCH ZNF236 YLPM1 RPL4 PSMD1 PIK3R2 MDM4 CSDE1 ADAM17 PTPMT1 NCOA5 INO80D HSF1 HDAC4 CELF1 BOP1 ATR TSEN34 PYROXD1 PTDSS1 PTBP1 MTERF3 MBOAT7 LSM2 H2BC5
AHCTF1 PTPN2 PPM1M CDC42SE2 BOLA3 ZNF180 TMEM222 SPECC1L SLC20A1 EBAG9 DNTTIP2 CFD ZCCHC8 RABEP2 QSER1 MCPH1 C2orf42 BRD7 ZSCAN31 ZHX1-C8orf76 ZHX1 UQCC3 NUP62 LBHD1 IL4I1
CLTC ATF5 ZMAT5 UQCR10 TRIM25 TRAPPC9 NIP7 COG8 CD33 TAMM41 MTHFD2 MRPL20 G3BP1 CNPY3 CIZ1 ARL11 ARHGEF11 TIMP3 DRAM2 CYP1B1 CEPT1 TMEM69 RPL36AL RBM25 RAD54L2
MGAT2 DNAJC25-GNG10 DNAJC25 COP1 CMTR2 ATXN7L1 UGGT1 TRERF1 TFRC RBM8A QSOX1 LEMD2 KAZALD1 HMGA1 ETFA MMP24OS MMP24-AS1-EDEM2 MKNK1 JUNB H2BC26 H2AC25 FAAP20 EFCAB14 DPY19L4 THUMPD3
IMP3 EZH2 SMC5 NDFIP2 NCF2 MTO1 C6orf47 THEM6 PRKRA PLEKHF2 PJVK MAPK14 KLF7 CHCHD5 BTBD9 UHRF2 TRIM46 SPEF2 RARS1 PIKFYVE KRTCAP2 DRG1 TUBGCP5 RPL37A RABL6
MRPL40 HIRA CCNL1 STOM CRBN TIGD6 TBX18 SPATC1 SNX15 PRADC1 PARP1 MSL2 HMGXB3 FSCN1 CCT7 ZNF511 TUBGCP2 MTHFD2L FBXW2 COQ10B ACBD6 ZNF251 XPO5 SNAP47 RBM12B
PTGS2 POLR1F POLH JMJD4 SLC66A3 SCLY RPS12 PCTP CNOT11 CATSPERE CARD9 BOD1L1 SYVN1 SLC7A5 SLC24A1 NR3C1 MRPL12 INTS14 EXOSC6 DHRS12 ZNF518A TRAPPC6B TBPL1 SLPI LAT
H1-2 CCZ1B ALG1 TRNT1 TNFRSF10D SF3B1 GTPBP8 GLI4 CSE1L ZBED4 NEUROG3 MYBBP1A MT1E H4C5 CNTLN ZNF669 TRIM65 TNFSF13B TAPBP NUDT15 CCDC149 ZNF692 TMEM42 HSPA4 COMMD4
REX1BD POLE4 PLGRKT PCYT1A ERCC6L2 EPHX1 CGGBP1 C3orf38 BMPR2 ARHGEF39 APBB1IP AFF1 TKFC PHTF1 DDB1 UBTD1 UBR2 TATDN2 SLC40A1 SLC22A15 SDF4 P4HB MMS19 MED20 ETFRF1
CIRBP DNAI7 BYSL B3GALT6 ZNF572 VPS33A SLC35B2 PPIL1 MBD1 MARCHF6 H1-3 CWF19L1 RPL3 LYN DCTN6 CNP CMPK2 ARMC1 TREM2 SLK PPP4R3A MKRN2 IL1RAP IGFBP7 H3C3
